Organism: Homo sapiens
Source: miEAA, GO Annotations indirect mature

microRNAs (38):
hsa-miR-6809-3p hsa-miR-4668-5p hsa-miR-7162-3p hsa-miR-200a-5p hsa-miR-5692b hsa-miR-4768-5p hsa-miR-6873-3p hsa-miR-6857-3p hsa-miR-369-3p hsa-miR-6758-3p hsa-miR-501-3p hsa-miR-5580-3p hsa-miR-377-3p hsa-miR-342-3p hsa-miR-410-3p hsa-miR-377-5p hsa-miR-3924 hsa-miR-6086 hsa-miR-655-5p hsa-miR-1277-5p hsa-miR-5011-5p hsa-miR-4513 hsa-miR-5692c hsa-miR-223-5p hsa-miR-374b-5p
hsa-miR-374a-5p hsa-miR-511-3p hsa-miR-6833-3p hsa-miR-574-5p hsa-miR-4279 hsa-miR-3136-5p hsa-miR-190a-3p hsa-miR-6867-5p hsa-miR-502-3p hsa-miR-6855-3p hsa-miR-26b-5p hsa-miR-4439 hsa-miR-200b-5p

microRNA set: phylloquinone catabolic process (GO:0042376)
